Organism: Homo sapiens
Source: miEAA, NPInter mature

microRNAs (19):
- hsa-miR-1296-5p
- hsa-miR-1323
- hsa-miR-183-3p
- hsa-miR-194-3p
- hsa-miR-205-3p
- hsa-miR-219a-1-3p
- hsa-miR-3187-3p
- hsa-miR-330-3p
- hsa-miR-34b-3p
- hsa-miR-373-3p
- hsa-miR-4280
- hsa-miR-449c-3p
- hsa-miR-488-3p
- hsa-miR-517-5p
- hsa-miR-548o-3p
- hsa-miR-595
- hsa-miR-616-3p
- hsa-miR-888-3p
- hsa-miR-889-3p

microRNA set: SPG21
